ARSG (Homo sapiens): relations recorded in MSigDB transcription factor motif sets

ARSG has its expression controlled by ETS2; FOXJ2; PBX1; PGR; TAL1; TCF3; TCF4.